PCGF4 22325352 ChIP-Seq 293T-Rex Human
Homo sapiens, Enrichr library ChEA 2022

Study: PMID:22325352
Set type: target genes near binding peaks of a transcription factor in ChIP experiments
Resource: https://maayanlab.cloud/chea3/

Genes (1593):
AADACL3, AADACL4, ABCA12, ABCA4, ABCD3, ABCG8, ABL2, ACADM, ACAP3, ACBD3, ACBD6, ACOT11, ACOT7, ACOXL, ACP6, ACTL8, ACTN2, ACTR2, ACTR3, ACTRT2, ACVR1, ACVR2A, ACYP2, ADAM30, ADAR,
ADCY10, ADCY3, ADD2, ADI1, ADORA3, AFF3, AGAP1, AGBL4, AGL, AGMAT, AGRN, AGTRAP, AHCTF1, AHCYL1, AHDC1, AIDA, AIM2, AJAP1, AK2, AK5, AKIRIN1, AKNAD1, AKR1A1, AKR7A2, AKR7A3,
AKR7L, AKT3, ALCAM, ALDH4A1, ALG14, ALG6, ALK, ALLC, ALMS1, ALPL, AMPD2, AMY1C, ANGPTL1, ANGPTL3, ANGPTL7, ANKRD13C, ANKRD44, ANO10, ANP32E, ANTXR1, ANXA10, AP1S3, APCS, APLF, APOB,
APOBEC4, ARHGAP25, ARHGAP29, ARHGEF10L, ARHGEF11, ARHGEF16, ARHGEF19, ARHGEF4, ARID1A, ARID4B, ARL5A, ARTN, ASAP2, ASAP3, ASB1, ASB14, ASB17, ASTN1, ASXL2, ATAD2B, ATAD3A, ATAD3B, ATAD3C, ATF3, ATF6,
ATG4C, ATL2, ATOH8, ATP13A2, ATP1A1, ATP1B1, ATP2B4, ATP6V1G3, ATP8B2, ATPAF1, AURKAIP1, B3GALNT2, B3GALT1, B3GALT2, B3GALT6, B3GNT2, B3GNT7, B4GALT2, BARD1, BARHL2, BCAR3, BCAS2, BCL10, BCL11A, BCL2L11,
BCL9, BEND5, BEST4, BIN1, BIRC6, BMP8A, BMP8B, BOC, BRDT, BSDC1, BTBD19, BTBD8, BTD, BTF3L4, BTG2, C1D, C1QA, C1QB, C1QC, C1QL2, C1QTNF7, C4BPA, C8A, C8B, CA6,
CACHD1, CACNA1E, CACNB4, CACYBP, CADM3, CALCRL, CALM2, CALML6, CAMK1G, CAMK2N1, CAMTA1, CAP1, CAPN13, CAPN2, CAPN8, CAPN9, CAPZA1, CAPZB, CASP9, CASQ2, CASZ1, CATSPER4, CC2D1B, CCDC138, CCDC141,
CCDC148, CCDC17, CCDC18, CCDC24, CCDC27, CCDC28B, CCDC30, CCDC85A, CCDC93, CCNL2, CD101, CD160, CD164L2, CD1A, CD1D, CD2, CD247, CD34, CD46, CD48, CD52, CD53, CD55, CD58, CD5L,
CD84, CDA, CDC14A, CDC20, CDC42, CDC42BPA, CDC42EP3, CDC7, CDCA7, CDCA8, CDCP2, CDK11A, CDK11B, CDK15, CDKL4, CDKN2C, CELA2A, CELA2B, CELA3A, CELA3B, CELF3, CENPF, CENPL, CENPO, CEP120,
CEP350, CEPT1, CERKL, CFAP144, CFH, CFHR3, CFHR5, CHAC2, CHD1L, CHD5, CHDH, CHI3L2, CHL1, CHMP2B, CHN1, CHRM3, CHRNB2, CITED4, CLCA1, CLCA2, CLCA4, CLCN6, CLCNKA, CLCNKB, CLDN19,
CLIC4, CLIP4, CLSPN, CLSTN1, CMPK1, CMPK2, CNGA3, CNIH3, CNKSR1, CNN3, CNR2, CNST, CNTN2, CNTN6, CNTNAP5, COG2, COL11A1, COL16A1, COL24A1, COL4A4, COL5A2, COL6A6, COL8A2, COL9A2, COMMD1,
COPS8, COQ2, CORT, COX7A2L, CPT2, CR1L, CR2, CRB1, CRIM1, CRNN, CROCC, CRP, CRYZ, CSF1, CSF3R, CSMD2, CTBS, CTDSPL, CTH, CTLA4, CTNNA2, CTNNB1, CTNNBIP1, CTRC, CTSS,
CTTNBP2NL, CXCR4, CYB5R5, CYBRD1, CYP26B1, CYP2J2, CYP4A11, CYP4A22, CYP4B1, CYP4X1, CYP4Z1, DAB1, DAPL1, DBT, DCAF6, DCAF8, DCDC2B, DDAH1, DDI2, DDOST, DDR2, DDX1, DDX18, DDX20, DDX59,
DENND1B, DENND2C, DEPDC1, DFFA, DFFB, DGKD, DGKG, DGUOK, DHCR24, DHDDS, DHRS3, DHX9, DIO1, DIRAS3, DISC1, DISP1, DLGAP3, DLX2, DMAP1, DMBX1, DMRTA2, DMRTB1, DNAH14, DNAH6, DNAH7,
DNAJC11, DNAJC13, DNAJC16, DNAJC6, DNAJC8, DNALI1, DNASE1L3, DNASE2B, DNM3, DNTTIP2, DOCK10, DOCK7, DPH2, DPH5, DPP10, DPT, DPYD, DR1, DRC11, DRC8, DTL, DTNB, DUSP10, DUSP23, DVL1,
DYSF, E2F2, E2F6, EBNA1BP2, ECE1, ECHDC2, EDAR, EDARADD, EDEM3, EDN2, EEIG2, EFEMP1, EFHD2, EGLN1, EHBP1, EHD3, EIF2B3, EIF3I, EIF4G3, ELAVL4, ELF3, ELOVL1, EML4, EML6, EN1,
ENAH, ENO1, EPAS1, EPB41, EPB41L5, EPC2, EPHA10, EPHA2, EPHA5, EPHA8, EPHB2, EPHX4, EPS15, EPS8L3, ERBB4, ERI3, ERMAP, ERRFI1, ESPN, ESRRG, ETAA1, ETV3, EVI5, EXO1, EXOC6B,
EXOC8, EXOSC10, EXTL1, EXTL2, EYA3, F11R, F3, FAAH, FABP3, FAF1, FAM110C, FAM117B, FAM131C, FAM151A, FAM161A, FAM163A, FAM167B, FAM168B, FAM177B, FAM178B, FAM20B, FAM43B, FAM76A, FAM78B, FAM89A,
FANCL, FASLG, FBLIM1, FBXO2, FBXO28, FBXO42, FBXO44, FBXO6, FCER1A, FCGR1A, FCGR2A, FCN3, FCRL2, FCRL3, FCRL4, FCRL5, FEZ2, FGGY, FGR, FH, FHAD1, FHL2, FIGN, FLG, FLVCR1,
FMN2, FMNL2, FMO1, FMO2, FMO3, FMOD, FNBP1L, FNDC5, FOSL2, FOXD2, FOXD3, FOXE3, FOXI3, FOXJ3, FOXN2, FSHR, FUBP1, FUCA1, FZD7, GABRD, GADD45A, GALE, GALNT14, GALNT2, GALNT3,
GALNT5, GATAD2B, GBP1, GBP2, GBP3, GBP4, GBP5, GBP6, GCA, GCLM, GDAP2, GDF7, GEN1, GFI1, GFPT1, GIPC2, GJA4, GJA5, GJA8, GJA9, GJB3, GJB4, GJB5, GLI2, GLIS1,
GLMN, GLUL, GMEB1, GNB1, GNG12, GNG4, GNG5, GNL2, GOLT1A, GON4L, GORAB, GORASP2, GPA33, GPATCH2, GPATCH3, GPBP1L1, GPC1, GPN2, GPR137B, GPR149, GPR153, GPR157, GPR161, GPR25, GPR3,
GPR37L1, GPR45, GPR52, GPR61, GPR88, GPRIN3, GPSM2, GPX7, GREB1, GREM2, GRHL3, GRIK3, GTF2A1L, GTF2B, GUCA2A, GUCA2B, GYPC, H6PD, HAAO, HADHB, HAO2, HCRTR1, HDAC1, HECTD3, HECW2,
HES2, HES3, HES4, HES5, HEYL, HFM1, HHAT, HHIPL2, HIPK1, HIVEP3, HK2, HLX, HMCN1, HMGB4, HMGCL, HMGN2, HNMT, HNRNPCL1, HNRNPR, HNRNPU, HOOK1, HP1BP3, HPCAL1, HPCAL4, HRNR,
HS1BP3, HS2ST1, HS6ST1, HSD11B1, HSD17B7, HSD3B1, HSD3B2, HSPB7, HSPG2, HTR1D, HTR6, HYI, ICMT, ID2, ID3, IER5, IFFO2, IFI16, IFI44, IFI44L, IFI6, IFT25, IFT70A, IGFN1, IGSF21,
IKBKE, IL10, IL12RB2, IL1R1, IL1R2, IL1RAP, IL22RA1, IL23R, IL6R, ILDR2, INHBB, INO80D, INPP4A, INPP4B, INPP5B, INPP5D, INSIG2, INSL5, INTS3, INTS7, IQCC, IQGAP3, IRF2BP2, IRS1, ISG15,
ITGA6, ITGB1BP1, ITGB3BP, ITGB6, ITLN2, ITPKB, ITSN2, IVNS1ABP, JAK1, JUN, KANK4, KCMF1, KCNA10, KCNA2, KCNA3, KCNAB2, KCNC4, KCND3, KCNE4, KCNF1, KCNH1, KCNJ3, KCNK1, KCNK12, KCNK2,
KCNMB2, KCNN3, KCNQ4, KCNS3, KCNT2, KCTD18, KCTD3, KDM1A, KDM3A, KDM4A, KDM5B, KHDRBS1, KIAA0040, KIAA0319L, KIAA1614, KIAA2013, KIDINS220, KIF14, KIF17, KIF1B, KIF21B, KIF26B, KIF2C, KIF5C, KIFAP3,
KLF17, KLF7, KLHDC7A, KLHL17, KLHL20, KLHL21, KLHL27, KLHL29, KNCN, KPNA6, KPRP, KTI12, KYNU, L1TD1, LAMB3, LAMC1, LAMC2, LAPTM5, LBH, LBR, LCE5A, LCK, LCLAT1, LDLRAD1, LDLRAD2,
LDLRAP1, LEPROT, LGALS8, LGR6, LHCGR, LHX4, LHX8, LHX9, LIN28A, LIN9, LMO4, LMX1A, LONRF2, LPAR3, LPGAT1, LPIN1, LRIG2, LRP1B, LRP8, LRPPRC, LRRC39, LRRC40, LRRC41, LRRC42, LRRC47,
LRRC52, LRRC7, LRRC8B, LRRC8C, LRRC8D, LRRFIP2, LRRIQ3, LRRN2, LRRTM1, LRRTM4, LRTM1, LSM10, LTBP1, LUZP1, LYPD1, LYPD6, LYPD6B, LYPLA2, LYPLAL1, LYST, LZIC, MACF1, MAD2L2, MAEL, MAGI1,
MAGI3, MAGOH, MAN1A2, MAN1C1, MANEAL, MAP1LC3C, MAP3K6, MAP4K3, MAP4K4, MAP7D1, MAPKAPK2, MAPRE3, MARCKSL1, MARK1, MASP2, MAST2, MATN1, MBD5, MBOAT2, MCFD2, MCOLN2, MCOLN3, MDM4, MEAF6, MECR,
MED18, MED8, MEGF6, MEIS1, MEMO1, METTL13, MEX3A, MFAP2, MFN2, MFSD2A, MGAT5, MGST3, MIB2, MIER1, MIIP, MKNK1, MMADHC, MMEL1, MMP23B, MNDA, MOGAT1, MORN1, MOV10, MPHOSPH10, MPL,
MPZL1, MRPL20, MRPL33, MRPL35, MRPL37, MRPS15, MRPS9, MRTO4, MSH2, MSH4, MSH6, MSTO1, MTA3, MTF1, MTF2, MTHFD2, MTHFR, MTMR11, MTOR, MTR, MTX2, MUL1, MUTYH, MXRA8, MYBPHL,
MYCBP, MYCN, MYO1B, MYO3B, MYOC, MYOM3, MYSM1, MYT1L, NADK, NASP, NAT8, NAV1, NBAS, NBEAL1, NBL1, NBPF1, NBPF3, NBPF4, NBPF6, NBPF9, NCF2, NCK2, NCKAP1, NCKAP5, NCOA1,
NDUFA10, NDUFS5, NECAP2, NEGR1, NEK2, NEK7, NENF, NES, NEURL3, NEXN, NFASC, NFIA, NGF, NHLH2, NHSL3, NID1, NIPAL3, NKAIN1, NME7, NMNAT1, NMNAT2, NOC2L, NOL10, NOL9, NOTCH2,
NPAS2, NPHP4, NPHS2, NPL, NPPA, NPPB, NR0B2, NR1D2, NR4A2, NR5A2, NRXN1, NSL1, NSUN4, NT5C1A, NT5C1B, NTNG1, NUDC, NUF2, NUP210L, NXPH2, OBSCN, ODC1, ODF2L, OLA1, OLFM3,
OLFML2B, OLFML3, OMA1, OPRD1, OPTC, OR10J1, OR10J5, OR10R2, OR4F3, OR4F5, OR6Y1, ORMDL1, OSBPL6, OSBPL9, OSCP1, OSR1, OTOS, OTUD3, OTUD7B, OTX1, OXCT2, OXER1, OXNAD1, OXSM, P2RY1,
PABPC4, PADI1, PADI2, PADI3, PADI4, PADI6, PAFAH2, PALMD, PANK4, PAPOLG, PAPPA2, PAQR7, PARK7, PARP1, PARS2, PAX7, PAX8, PBRM1, PBX1, PCSK9, PDCL3, PDE11A, PDE1A, PDE4B, PDE4DIP,
PDIA6, PDIK1L, PDK1, PDPN, PDZK1IP1, PEF1, PELI1, PER3, PEX10, PEX14, PEX19, PGBD5, PGD, PGM1, PGRMC2, PHACTR4, PHC2, PHF13, PHGDH, PHTF1, PID1, PIGC, PIGK, PIGM, PIGV,
PIK3CD, PIK3R3, PINK1, PIP5K1A, PKDCC, PKN2, PKP1, PKP4, PLA2G2A, PLA2G2C, PLA2G2D, PLA2G2E, PLA2G2F, PLA2G4A, PLA2G5, PLB1, PLCH2, PLD5, PLEKHA6, PLEKHG5, PLEKHM2, PLEKHN1, PLEKHO1, PLOD1, PLXNA2,
PNPT1, PNRC2, PODN, POGK, POGZ, POLE4, POMC, POMGNT1, POU2F1, POU3F1, POU3F3, PPCS, PPIAL4D, PPIE, PPIH, PPM1B, PPP1CB, PPP1R12B, PPP1R8, PPP2R5A, PPT1, PRAMEF1, PRAMEF10, PRAMEF11, PRAMEF12,
PRAMEF2, PRAMEF6, PRDM16, PRDM2, PRDX1, PRDX6, PRELP, PRG4, PRKAA2, PRKAB2, PRKACB, PRKCE, PRKCZ, PRMT6, PROK1, PROKR1, PROX1, PRPF38A, PRPF40A, PRRX1, PSEN2, PSMB2, PSMB4, PSMD6, PTAFR,
PTBP2, PTCH2, PTGER3, PTGFR, PTGFRN, PTGS2, PTH2R, PTP4A2, PTPN14, PTPRC, PTPRF, PTPRG, PTPRU, PUM1, PUM2, PUSL1, PXDN, PYHIN1, QPCT, QSOX1, QTMAN, RAB10, RAB3B, RAB3GAP2, RAB42,
RAB4A, RABGAP1L, RABGGTB, RAD18, RAD51AP2, RAD54L, RALGPS2, RAP1A, RAP1GAP, RAPGEF4, RAPH1, RASAL2, RASGRP3, RASSF5, RAVER2, RBBP4, RBM15, RBM34, RBM45, RBMS1, RBMXL1, RBP7, RC3H1, RCAN3, RCC1,
RCC2, RCOR3, RCSD1, RDH14, REEP1, REG3A, REG3G, REG4, REL, RER1, RERE, REV1, RFX8, RGPD3, RGS1, RGS13, RGS18, RGS2, RGS21, RGS4, RGS5, RGS7, RGS8, RGSL1, RHBDL2,
RHCE, RHOB, RHOU, RIMKLA, RIMS3, RIT1, RLF, RNASEL, RND3, RNF11, RNF115, RNF144A, RNF186, RNF19B, RNF2, RNF207, RNF220, RNPC3, ROBO1, ROCK2, ROR1, RPA2, RPAP2, RPE65, RPF1,
RPL11, RPL22, RPL31, RPL5, RPRD2, RPRM, RPS27, RPS6KA1, RPS6KC1, RPS8, RPTN, RRAGC, RRP15, RSPO1, RTN4, RUMY2, RUMY4, RUNX3, RWDD3, RXRG, RYR2, S100A10, S100A16, S100A6, S100A7,
S100PBP, S1PR1, SAMD11, SAMD13, SASS6, SCCPDH, SCG2, SCMH1, SCN1A, SCN3A, SCN5A, SCN9A, SCNN1D, SCP2, SCYL3, SDC1, SDC3, SDCCAG8, SDF4, SDHB, SEC16B, SEC22B, SEMA4F, SEMA6C, SERBP1,
SERINC2, SERPINC1, SERPINE2, SERTAD2, SERTAD4, SESN2, SESTD1, SF3A3, SF3B1, SFN, SFPQ, SFXN5, SGIP1, SH2D1B, SH2D5, SH3BGRL3, SH3GLB1, SH3YL1, SHE, SIKE1, SIPA1L2, SIX2, SIX3, SKI, SLAMF6,
SLC16A1, SLC16A4, SLC19A2, SLC1A4, SLC1A7, SLC22A15, SLC25A12, SLC25A24, SLC25A33, SLC25A34, SLC27A3, SLC2A1, SLC2A5, SLC2A7, SLC30A1, SLC30A10, SLC30A2, SLC30A7, SLC35A3, SLC35D1, SLC35F3, SLC39A10, SLC44A3, SLC44A5, SLC45A1,
SLC4A10, SLC5A7, SLC5A9, SLC67A2, SLC6A1, SLC6A17, SLC6A6, SLC6A9, SLC8A1, SLC9A1, SLC9A9, SLCO2A1, SLFNL1, SMAP2, SMC6, SMG7, SMPDL3B, SMYD2, SMYD3, SNIP1, SNRNP40, SNRPE, SNTG2, SNX27, SNX7,
SOAT1, SOCS5, SORT1, SOX11, SP100, SP3, SPAG16, SPAG17, SPATA17, SPATA21, SPATA6, SPATS2L, SPEN, SPHKAP, SPOCD1, SPOPL, SPRED2, SPRR4, SPSB1, SPTA1, SPTBN1, SRBD1, SRD5A2, SRM, SRP9,
SRRM1, SSBP3, SSU72, SSX2IP, ST3GAL3, ST3GAL5, ST6GAL2, ST6GALNAC3, ST6GALNAC5, ST7L, STIL, STK39, STK40, STMN1, STON1-GTF2A1L, STX12, STX6, STXBP3, SUCLG1, SULT1C3, SUMO1, SUSD4, SYCP1, SYDE2, SYF2,
SYNC, SYT14, SYT2, SYT6, SYTL1, TACR1, TACSTD2, TADA1, TAF12, TAF1B, TAL1, TANC1, TANK, TARBP1, TARDBP, TARS2, TAS1R1, TAS1R2, TAS1R3, TBC1D8, TBCE, TBX15, TBX19, TCEA3, TCF7L1,
TCHH, TCHHL1, TDRD5, TEKT2, TEKT4, TESK2, TFAP2E, TFB2M, TFCP2L1, TFDP2, TFPI, TGFA, TGFB2, TGFBR3, TGOLN2, THADA, THAP3, THEM4, THEM5, THNSL2, THRAP3, THUMPD2, TIE1, TIMCC, TINAGL1,
TLK1, TLR5, TM2D1, TMCC2, TMCO1, TMCO2, TMCO4, TMED5, TMEM108, TMEM125, TMEM131, TMEM163, TMEM17, TMEM177, TMEM18, TMEM182, TMEM200B, TMEM201, TMEM222, TMEM278, TMEM39B, TMEM50A, TMEM51, TMEM52, TMEM53,
TMEM54, TMEM59, TMEM61, TMEM69, TMEM82, TMEM87B, TNFRSF14, TNFRSF18, TNFRSF1B, TNFRSF25, TNFRSF4, TNFRSF8, TNFRSF9, TNFSF18, TNFSF4, TNN, TNNI3K, TNNT2, TNP1, TNR, TNS1, TOE1, TOR1AIP2, TOR3A, TP53BP2,
TP73, TPO, TPRG1, TPRG1L, TRAPPC3, TRIB2, TRIM11, TRIM33, TRIM42, TRIM45, TRIM62, TRIM63, TRIM67, TRIT1, TRNAU1AP, TRNP1, TSEN15, TSHB, TSLIG1, TSN, TSPAN1, TSPAN2, TSSK3, TTC13, TTC21B,
TTC22, TTC27, TTC32, TTC39A, TTC4, TTLL10, TTLL7, TXLNA, TYW3, UBE2E3, UBE2J2, UBE2T, UBE2U, UBE4B, UBIAD1, UBL4B, UBR3, UBR4, UBXN10, UBXN11, UCHL5, UCK2, UGGT1, UGP2, UHMK1,
UNC5C, UPP2, UQCRHL, URB2, UROD, USH2A, USP1, USP24, USP33, USP48, UTS2, UXS1, VAMP3, VANGL1, VANGL2, VAV3, VCAM1, VGLL4, VIT, VPS13D, VPS45, VPS54, VRK2, VSNL1, VTCN1,
VWA1, VWA3B, VWA5B1, VWC2L, WARS2, WASF2, WDR26, WDR3, WDR47, WDR64, WDTC1, WLS, WNT2B, WNT4, WNT9A, XCL1, XCL2, XDH, XIRP2, XKR8, XPO1, XPR1, YBX1, YIPF1, YPEL5,
YRDC, YTHDF2, YWHAQ, ZAP70, ZBTB17, ZBTB40, ZBTB48, ZBTB8A, ZBTB8B, ZC3H12A, ZCCHC17, ZDHHC18, ZEB2, ZFP36L2, ZFYVE9, ZMPSTE24, ZMYM1, ZMYM4, ZMYM6, ZMYND12, ZNF2, ZNF281, ZNF326, ZNF362, ZNF436,
ZNF593, ZNF644, ZNF648, ZNF678, ZNF683, ZNF684, ZNF687, ZNF691, ZNF697, ZNHIT6, ZP4, ZRANB2, ZRANB3, ZSCAN20, ZSWIM5, ZYG11A, ZYG11B, ZZZ3
